Organism: Mus musculus (genes given as human orthologs)
Source: Harmonizome dataset Allen Brain Atlas Adult Mouse Brain Tissue Gene Expression Profiles
Set type: tissue
Association: gene-tissue associations by differential expression of gene across tissues
Measurement: gene expression by in situ hybridization

High expression (1631):
RAB3GAP1, LYSET, WNK2, TIPARP, CLOCK, HSPA4, BIRC7, PCSK7, CPEB2, AKAP11, TGFBR1, GNAQ, KRT79, CDKN1A, SNX14, SGSM1, FZD9, APBB3, ZSWIM3, TTC9, SIL1, MAP6, PPFIA3, MERTK, MTPN,
ZNF281, VGLL3, GADD45B, ERO1A, AGPAT4, MPHOSPH6, HYKK, EMILIN1, ICA1, SLC39A8, NTM, BMPR1B, ANTXR2, BCOR, FGA, SAFB, GOLGA7B, DOHH, SYNGR3, HTRA2, PDXP, BBLN, TMEM167B, DCC, MRAS,
NOP2, PRR3, UBA3, IRS2, MCM3AP, ARHGAP1, OLFM1, AFDN, EXOC1, ZNF771, RANBP9, RTF1, MCM9, POLDIP2, SMG7, ELFN2, DACH2, GTPBP2, LTB, SLC4A10, CBR3, CNPPD1, ADGRL1, TPD52L2, RALBP1,
CHUK, DUSP6, FGF9, SRCAP, CSTF1, FAM78A, LARGE1, DBN1, MMRN2, RAD54L2, HOXB6, APBA2, PTGS2, PER1, YME1L1, TTLL11, SCAMP2, ADRB1, TUBG2, LIPG, CORT, SDC3, UBE2M, C2CD4A, COQ9,
SPSB3, EID2, CTC1, PAF1, UEVLD, MTMR3, VCPIP1, PGBDF, SP6, TRA2A, PLXNA2, C2orf80, HAUS2, SBNO1, CCDC159, NIPA2, URB1, MAP3K12, PPAT, DPY19L3, PPP1R37, C11orf68, SEMA6B, THNSL2, FZD1,
ABHD14A, HSPA2, IRX6, ARID5B, EVX1, COA8, SNTB1, KLHL11, NARS2, TRDMT1, MADD, DMTN, APP, STK40, ANKRD12, NAXE, EXOSC10, RBCK1, SPACA3, CPT1C, PAH, ARHGAP32, CDCA3, NEIL3, AP3M2,
BTBD9, NDUFA8, UPK2, RAPGEF1, VIP, LGALSL, RAB17, SDCCAG8, PACSIN1, DMXL2, SPOUT1, SEC31A, HTATIP2, RAB3D, ZDHHC8, SMG9, EPS8L2, CUX2, ARNT2, TENT4A, CHMP4C, LTK, ARNT, GIT1, TMEM45A,
DHH, SUGT1, ACTR2, CNOT4, MLIP, HABP2, MYD88, BRD3, APBB1, XAB2, ZNF148, TOR1B, CALB1, MRPL51, LIN7B, UVRAG, PAPOLA, STRIP1, FAM228A, PITX1, SYT1, TMEM52B, CCNT1, HTR3A, OPN1SW,
RASA1, POLR3G, E2F5, RPL19, COG3, KLHL31, NCBP1, FH, SLC17A5, TNR, HSD17B1, KIF2C, MTERF2, EGR2, ZNF597, POLR2J, RASSF3, CDK5, CD300LD, ANK3, NME6, ASF1A, PER3, SKA1, IFRD1,
NLRP2, TCF4, SH3GLB2, NCKAP1L, IFFO2, COX20, ZFP37, P3H4, HSPA9, ZDHHC16, MS4A7, EFNA3, PSMD11, PPRC1, TSGA10IP, EIF1AD, KCNH3, OSER1, NUDT9, EXOSC7, DUOX1, ZNF91, ERCC6L2, GPR33, DCLRE1B,
ZNF76, ENC1, RGS4, CDADC1, CAMK2D, OPCML, SUSD4, RARS2, LMTK2, DIABLO, RXRG, PAK6, RNF144A, PAM, L3MBTL4, DNAH10, CDC27, KCNE3, SGSM2, PAPOLG, GBA2, RAB5A, FBXO41, ZNF106, INTS13,
CERS1, ZRANB3, ARFRP1, RPAP3, DNASE1L2, SETD2, GPA33, ATG4B, S1PR4, SOX30, RPS2, KIF21B, TTC13, RDM1, SEPTIN1, AP2S1, NMI, EID2B, SYNJ1, DDX6, NR4A1, JUNB, TMEM217, KIF24, SYT13,
NAIF1, PIK3CG, EGLN1, IBSP, DDX18, IL40, SPRYD3, CDC42SE1, ASIC4, JDP2, PAPOLB, CACNG2, BAZ1A, RANBP3, LEMD3, ZSWIM4, ARL4D, LRRC2, MRPL36, B3GALNT2, NMD3, SLC36A2, DNAJB5, MAGI3, FBXW11,
R3HDM2, SNAP29, DCTN6, PIK3R1, ZFYVE1, LOC102723903, POLR2D, CPE, C12orf57, UBE2L6, TTYH1, RAD51, TMEM263, STEEP1, CER1, DHPS, SFXN3, TYSND1, NET1, SAG, UBL4A, DEFB116, PRKACB, LCA5L, C5orf34,
CLP1, NDUFAF3, NT5C3A, DNAJB12, TMEM222, LTB4R, SPRED1, PIK3R6, ANGPTL1, TFPT, RPL13A, ADGRE5, ARFGEF3, TSPAN5, CDC42SE2, H2BC17, SYT16, CDH19, AKIRIN1, TIE1, ZBTB18, MCM5, ELAPOR2, POFUT3, SELENOW,
ACOT9, KDM7A, ST3GAL5, RRP9, USP13, HOXA7, ZBTB45, DTX4, PROCR, CRY2, ESM1, KLHL41, KLK5, ARL13B, GTF2A1L, SMPDL3B, CGGBP1, UBTD2, TXNL4A, RASGEF1A, SOX15, IL17RA, RB1, CHRM1, SYN1,
CAPZB, IL1A, ZNF22, CUL5, SESN2, WDR62, GOLT1B, CDK11A, CAMP, FBXL14, PCDHA12, RPF2, OVOS2P, DYNLL1, CNKSR2, PTPN23, KHSRP, UPF3A, JAGN1, OBP2B, KIAA0513, B4GALT6, PNRC1, GNB2, SERBP1,
PTPRN2, IGFBP6, DUSP3, CLDN23, JSRP1, TP53I11, CYB561A3, DACT2, RASGEF1B, FGD1, EPPIN-WFDC6, SEC11A, AP1S3, ANKRD42, RGMB, TGM4, CCDC59, NCOA5, TNRC18, ZFAND1, ARID5A, TNFRSF13B, MAN2A1, VPS13A, RAG2,
TPR, EDN2, FRMD6, VIPAS39, MTIF3, IWS1, RIOX1, GAS1, STXBP6, SART3, SPRYD7, TFRC, ATP5MF-PTCD1, BMX, FCHO2, PCSK5, SMARCA4, EIF4E, HIVEP3, CDCA8, SIRT2, NOC4L, SRARP, OSBPL10, BCL2L14,
PPP1R14D, THPO, DCLRE1A, SUGP2, DDRGK1, ASGR2, MET, MEGF8, NAA15, LAT, ADRM1, SAFB2, RFLNB, ADAP1, NAA60, GNB5, EXD2, SPPL2C, F2RL1, AGXT, RLF, RBP2, B3GNT8, TEX10, RPL13,
WDR25, TMEM216, ALX1, PTPN20, RBSN, SLC27A5, USP15, LLGL1, DDX19A, ELK4, RXRB, KLHDC9, SKAP2, RNF213, ATP12A, CILK1, TRAPPC6A, SMIM7, PLEKHO2, CUL9, ETF1, ZKSCAN3, RLN3, PCDHB12, TRPA1,
ZNF668, AIMP1, TUT7, MRPS17, ZNF416, SRGAP3, USP51, RHOU, OR10S1, MPZ, U2AF2, FOXS1, UNC119B, RSBN1, HNRNPD, GGA1, SVBP, POPDC2, FXYD4, TES, CLRN1, IDS, TECPR2, REPS2, NMT1,
CLEC18B, NEUROG1, FOSB, TOE1, ALDH6A1, YPEL2, EGR3, EIF5A, BTBD10, ULBP1, UQCC2, CKMT2, SNCG, SMPD1, FBN2, YTHDF1, ZFP36L2, CD7, CRYZ, SBDS, ANKRD34A, DOP1B, HPGDS, ZC3H18, ABL1,
MAN1C1, PLPP2, CDK10, CD14, IL13, LIPN, BRWD3, FHOD3, VILL, DMRT2, TMEM132D, PARD6A, ITK, UGT1A6, TMEM11, NHEJ1, SF3B3, STAP1, SERF2, ZNF43, ZNF558, FUT9, FOXO3, SLC26A9, C19orf53,
IGFN1, USP9X, RASA3, ABCE1, NADK, TRIB1, MTBP, TMEM139, GLIPR1L2, RPL5, DEPDC1, GMPPA, EDEM2, SLC16A2, LINGO2, GADD45G, PCDHB4, FOS, YKT6, GRIA4, PIK3C3, GGT7, CDKL5, NFKBIB, ALKBH2,
HSPA5, CTSF, PLEKHA4, CCDC22, EDC4, SPATA2, HERC6, RPL21, CDKN2AIP, MAT2B, KIF27, IGFBPL1, FAM131A, CDKL3, ZC3H10, OLFML3, CACNG3, CCBE1, ACBD5, FXYD7, PPP2CA, TNFRSF18, SULT2B1, MN1, SLC10A1,
CENPF, PPFIA2, RABIF, SERTAD1, GATB, MTFR1L, TAGLN2, WDR82, VPS37A, PCSK1, CDK12, TAF2, GLMN, CTNNA2, PIGA, FCER1A, LMNB1, SCHIP1, EFNA5, HUWE1, SERPINA5, CRLS1, POFUT4, LANCL1, CHRM3,
ABHD2, GIMAP6, RAMP1, AKR1C4, KLC1, WDR83, MRPS34, MPHOSPH8, AK1, CSRNP3, STARD8, MAN1A2, DYM, TG, LHX2, BMP1, CYP26B1, AJUBA, PTPN5, DENND4A, FNDC7, LOC100129924, ATF7IP2, SLC2A3, NINJ2,
FBRS, DSC2, VWC2L, FPGT, ZDHHC12, POLR2H, NVL, RNF214, MMP12, DLAT, LRRTM3, H2AC4, MGAT2, IRF2BP1, IFNA4, SYT7, LMOD2, RPS6KB2, CCKAR, EIF4EBP1, SUMO3, MLLT11, PRSS58, RTN4RL1, CASP16P,
B3GNT4, DDHD1, LRRC8B, PREX1, HSPB7, C1orf210, FHIP2B, TRIM37, FST, ATG9A, DAZAP2, SMTNL1, ETV6, KLF4, FILIP1, RTP4, DRD3, DNAH8, PCDHB15, CFAP251, PADI6, LTV1, ICAM2, TREX1, CELA2A,
RAD9A, PABPC1, CCDC87, RBM7, MIB1, MYLK3, ZNF329, FHIP1B, REG1A, CBLB, ASIC2, ZNF365, CSNK1D, GABRA6, PGAP6, KDM3A, LDB2, HILPDA, PRKD1, CECR2, KBTBD4, DLX4, IGFBP4, GATA2, CCDC71L,
MAGI2, NSD1, TOMM22, FARP1, LYRM2, FZD3, PTPN2, NPNT, FANCB, RAPH1, GBP4, MYRIP, SMIM24, UNC45A, PDE6A, PAQR3, ZNF3, TKFC, STK33, SLC27A3, SPEF2, ST14, ADAM11, PDE6D, AP4E1,
HHIPL1, SULT1B1, PIGO, SNRNP48, CCNT2, KBTBD12, BPIFB2, SHANK3, CLN6, FAM171B, PAK4, FAM124A, MRGPRX3, MMP20, TBPL1, CUL1, LINGO1, EPOP, ERF, HSPH1, GGNBP2, PLA2G2E, FBXO16, SIAH2, PPP3CC,
PPM1E, CYP46A1, SLC16A11, HLTF, NHERF4, ARHGDIB, INPP5D, POU5F2, FXR1, DYRK1A, CYP4F2, KIF3B, NCAPG, NECTIN1, VPS37D, EGR1, CRISP1, NUP188, LDHA, DAB2IP, VNN1, FYB1, CCDC9, PKMYT1, SEC14L1,
MAPK4, COL9A2, TK1, TSN, PRNP, CACNA1B, PWWP2A, PPP1R12A, POR, RNF38, MAP3K2, STX5, NRG3, UBAC1, RBM28, METTL25B, LOC728763, NSL1, IPO13, INSM1, TUSC1, TNKS2, HOXB4, PIGN, PIERCE1,
FGFBP3, AOAH, GLCCI1, ACP3, MST1R, INTU, RGS9BP, SMURF2, PURB, FAM76A, ZNF787, GRHPR, BRF2, RABEPK, ACSM3, STAG3, SLC2A6, CD200R1L, BEST1, UBASH3A, RGS1, RBM8A, ENSA, ACER3, GAL3ST1,
ACTA1, BSPRY, CA8, NCOA1, HPS6, MPST, PCDHGC5, SMPD4, CXCL17, RTN4RL2, NEURL1, E2F4, C15orf40, LRRC73, TMC2, TET3, CDK5R1, FYTTD1, FUCA1, FAM114A2, KCNK6, EIF2AK2, ZNF471, STAT4, ZBTB24,
ADNP, NOL4, PER2, RNF40, CLIC1, DNTTIP2, KRT35, CWC25, ZNF146, MMP17, C3orf70, MRPL43, TRIM28, OSGEP, CLBA1, SIRAL2, ORC6, ROS1, NR2F1, SLC3A2, C6orf47, DNASE1L1, TMEM218, CCDC169, TSC1,
DIO2, ZNF566, ELAPOR1, OR6B1, SLC17A2, KCTD19, LRRC26, TMT1A, TESPA1, C11orf52, HOXC12, CCN3, DYRK2, SRD5A2, LRRC41, PSMC3IP, KIF1C, PIM3, ABTB2, TMT1B, RNF169, ESYT3, JCAD, AIRE, LIN7A,
JRKL, CHAT, CASP9, TNNC1, TBX4, CFL1, RBM46, ABCB7, LAMTOR3, HOGA1, CYP2R1, CAMK2A, AGAP2, CHTF8, NAT14, FAAP24, CLTA, DTWD1, CYLD, RHBDL2, FAM162B, ARL6IP5, AMOTL2, INKA1, FBXO10,
SLC27A1, PALMD, SPIRE1, TELO2, TTC21B, ADCK2, DUSP12, TUB, HNRNPAB, CDCA5, ZBTB16, INHBA, OR1B1, HYAL4, NR2C2AP, MCL1, TCF20, ESF1, JPH1, LRRK1, C11orf65, POLI, UQCRQ, CPXM2, MAPT,
PCNX1, LRP3, PPM1H, NUP35, LMF1, RPS11, RBM5, CSNK1G1, SLTM, WNT10A, EIF2AK3, CBY1, MSR1, ABHD6, KLHL30, CYP3A7, SLC9A5, RIPPLY3, HCFC2, LIG4, TNFRSF17, INPP4A, SMC4, TXLNB, ZNF296,
BORCS7, MELK, TPI1, FCGR2A, RAP2A, CYP11A1, ANXA11, RPS19BP1, ECHDC2, FBN1, WDR26, CCN1, CADPS, ADAM18, DVL2, SAP30BP, C9orf152, TRUB2, AVIL, FAM117B, RHBDL3, SCMH1, C5orf63, CLEC4F, PPP1CB,
CA4, CLEC10A, ST8SIA5, LRG1, B9D2, SPDEF, DIAPH1, HNF1B, PCDHGA12, TYRP1, SLC28A1, CAPRIN2, RPE65, GCK, POMGNT1, SYNJ2, CD6, ZGPAT, CCDC12, LZTS1, FBXO11, GBP6, SF3B1, LINS1, RBBP4,
PKNOX2, LRRC52, NUP160, SEPTIN6, RGL2, PUM3, CPNE5, MLPH, TFE3, FAM135A, PCCB, ROMO1, SUMO2, ASAP2, SRSF11, TSC22D1, LMBRD2, DNAJC8, FAM171A1, HLF, PHPT1, VTI1A, CNTF, CBX8, MAK16,
ACTN1, CHRM4, DCTPP1, ETV2, TADA3, CTXN1, F2RL3, HEATR5A, DUSP18, LAS1L, URI1, SCEL, SHC2, NGRN, USP28, MYO1H, KRT7, KLHDC1, GFM2, C2orf76, IL18, THADA, UBA1, CAMTA2, SATB2,
FHIT, ULK4, POLR3D, PRKD2, SENP1, DENND1C, IL10RB, ATG3, RACK1, PCLO, CELF5, MTMR6, ZMYND11, IRGQ, ASPNAT, KLHL9, IL17D, PAK5, SF3B2, ANPEP, ZFC3H1, NXPH3, DYDC1, PPP1R35, ACAP1,
IKZF5, ATAD1, NRCAM, CETN1, EXOC4, PTPRK, RNF157, PDSS1, DEUP1, FRS2, PLA2G5, DONSON, LPP, KLHL29, KCNJ6, FGF5, IFT70B, MRRF, SKIC8, TNPO2, SNCB, OR13D1, ARRDC2, HACD2, LRCH4,
MAB21L4, LGALS4, RPL6, PARP12, C19orf18, SACK1E, SRSF7, CRYBB1, CCPG1, DIPK2A, SYT14, CSMD1, RPL22, HDX, DHRS7B, ZER1, PPM1A, EQTN, DNAJB11, EGFR, PRDX4, EIPR1, CD3G, CMTM4, NPTX2,
DLX3, CDK9, MRTFA, TMEM45B, RUNDC1, ZMIZ1, EDARADD, PLEK, PILRB, TJP1, PIN4, PCDHGA11, PDE6B, MARCKSL1, GPR174, MMGT1, DIAPH3, ITGBL1, NDRG4, CCNY, FBXL2, MYL2, CCL20, GPR142, DCAF6,
RILPL2, RAB32, C6orf120, RBM38, TFIP11, ZNF613, PRP4K, CCNO, RAPGEF3, ACBD6, CACYBP, ABHD16A, SMARCA5, PFDN4, TCEAL7, ATG16L2, MXD1, GMEB2, ST8SIA2, TAL2, SIM2, MYO6, WNT9A, POLR2E, SLAMF6,
MRGPRX1, SOX17, HERC1, DNM2, FUT2, CNEP1R1, PPME1, MRPL55, CD40, KRT12, MTG2, CTH, CALHM6, DNAJC5G, CYB5R2, PCDHA6, CCL21, ALPL, GNRHR, ZBTB14, FMR1, SYT8, IGFBP1, RHOB, COL20A1,
OIP5, HMGCR, NALF1, DNAJC6, PHF13, ARFGAP2, MOB3A, SLFN12L, NR4A3, IL12B, MSRB1, ZNF287, PGBD5, TRIL, FBXO34, IFNB1, PCBP4, NEU2, NME7, CIMAP2, CPVL, GRIN2A, LIFR, RGS2, PTN,
ZNF839, PAPLN, PIGG, TRIM54, SLC35B3, ARHGEF15, GDNF, RSL24D1, BCR, FEZF2, SEC13, PLEC, IQCF5, NEURL3, POLR3H, GAPVD1, PPIB, CNOT8, KCTD2, MED13L, SRFBP1, ZNF282, UNKL, CLPS, RPA3,
HARBI1, ECHDC1, ATOH8, COX19, OAS2, APBA3, MEOX2, FAM13C, FCGBP, LSM6, FBXL3, MPV17, TMEM232, KCNB1, SDHAF3, TIMMDC1, ETFBKMT, LECT2, H3C15, TSKS, LRRC71, LANCL2, FSTL4, SNUPN, SERPINA7,
ACTR3, PDZRN3, ST3GAL3, UROS, TADA1, VWA2, AFG2A, UPP1, ZNF692, CCL24, ACVR1B, SNX9, NECTIN3, CATSPERD, INTS10, DUSP7, ROR1, PTGIS, ZNF334, SPP2, ADORA2A, MBOAT2, SEC61A1, FAM167B, XIAP,
EPS8L1, KIAA0825, LRRC24, RNF113A, STK25, QRICH1, PARP16, INTS7, PLA2G4B, KCTD13, YBX3, FUBP1, ABCA5, KRTAP15-1, SIK2, KRTCAP3, PRAG1, DGKH, SPG21, TMEM164, SPSB2, HTR2B, ATP1B1, GSTO2, CSNK1G2,
TNF, PTER, TWNK, POGLUT1, NEK6, NLRP4, GKN2, TRIM9, RGL3, DRAM2, NFKBID, SLC30A10, DCAF12, OTX1, SH3RF3, PRKCB, SHOC2, COL11A2, ATP6AP1, KDM4B, RAPGEF2, IRF2BPL, PCDHGA10, ARMH1, ARPP19,
DDX5, ACTRT3, SLC26A4, TRIAP1, ALDH16A1, SRL, IFT70A, GNL3, ZC4H2, BCL2L15, FOXG1, KIF16B, HNRNPUL2, LRRC66, RDH16, STOX2, MAX, KMO, DTL, FITM1, NFXL1, ADAMTS16, CAPG, SORT1, RFX2,
RAD51D, KLHL27, CD34, STXBP5L, PGK1, MAPK11, TBXA2R, DSG1, GPAT4, NOCT, GUCY1A1, TRPV1, CTNNB1, SCUBE2, PHIP, SINHCAF, MRPL53, ZDHHC7, YWHAZ, MSANTD4, RRH, ADAMTSL1, EXTL2, PRICKLE2, HELZ,
TUBGCP6, GRB7, VRK2, FANCD2OS, LOC100130301, CYP4F8, SOWAHA, NWD2, NPHP3, DNAJC4, LRRC61, MBOAT7, C17orf58, CD40LG, ARMCX3, PDP1, TSLIG2, IFITM3, ARHGAP39, SH3BP2, SPAG5, B2M, CDON, TMEM109, F13A1,
ENGASE, ADRA1A, ID2, AIPL1, LRRIQ1, ETV5, PCDHAC2, MRPS18C, ACAP3, KRT34, DAZ2, SMAD3, DEF6, BROX, PGS1, SYPL2, ING1, PRF1, TVP23A, PHTF1, KLHL42, PCDHA2, GNAZ, GCA, TEX47,
KLRG2, CDCP1, TMEM151A, CPSF3, RRM2B, HPGD, TREM2, NPHS2, TDP1, SH2B2, ARF3, NSMCE2, TNNI2, MTMR12, NTRK2, PTGES3, INTS2, STAR, CFB, ITPRID1, EPN2, RAB11FIP2, P3H2, SDR9C7, FERMT3,
GARRE1, STMN4, CASP8, TET1, SPATA25, IL23A, PIGC, EEF2KMT, MAD2L1BP, ADGRL3, COQ8A, NOL3, SLX4, STXBP5, ADAD1, SAMD15, CTPS1, PLP2, FLVCR1, SOX18, ANKS6, CHP2, IL1RAPL1, GATD1, FANCG,
CASTOR1, NANOS1, CAMKK2, TLE5, KCNJ4, DDI2, TESK1, CNTN4, CLIP1, HOXD4, MSC, LAMC1, MCFD2, PHF1, UNC13C, FAM78B, TRIM3, CHD1, BRF1, C16orf46, TMCO5A, PHLDA2, FLAD1, VIL1, MAP1LC3A,
VSIG4, AP1S2, CARS1, FOXC1, IREB2, CLEC1A

Low expression (11):
BLTP2, CHID1, EIF3A, GORASP1, AURKAIP1, EIF4G2, ATP6V0E2, NSF, SF3A3, ECSIT, ISYNA1

Gene set: Anteromedial visual area, layer 1
